GO term: polyamine transmembrane transporter activity
Species: Candida albicans SC5314
Database: Gene Ontology annotations
Description: Enables the transfer of polyamines, organic compounds containing two or more amino groups, from one side of a membrane to the other.
Identifier: GO:0015203
Parent terms: is a transmembrane transporter activity
Child terms with annotated genes: spermine transmembrane transporter activity (2); putrescine transmembrane transporter activity (1); spermidine transmembrane transporter activity (3)
Aspect: molecular function
Evidence codes: IBA biological aspect of ancestor; IGI genetic interaction

Genes annotated directly (2):
- GPT1 (Gpt1p): enables, IGI with SGD:S000001667 PMID:11284011
- QDR3 (Qdr3p): enables, IBA

Further genes annotated to more specific terms (4):
CAALFM_C503480CA DUR3 TPO3 TPO4
